PMC7981264-NIHMS1666748-supplement-1666748 Supp Data9.xlsx-Terms With Genes Dn Grade UCEC-Symbol
Homo sapiens, Enrichr library Rummagene signatures

Study: PMC7981264
Set type: gene sets mined from supplementary tables of open-access papers
Resource: https://rummagene.com/

Labelled down (265):
GALNT10, MAP9, TBX2, VPS18, DYNC2I1, IQGAP2, SLC12A6, FAM120B, MME, TSGA10, STING1, IFT52, WDR19, CDC23, BBIP1, CEMIP, CROCC, VPS41, HLA-DMA, TEX10, ZMYM2, CDS1, H6PD, COASY, DPY19L3,
SNX4, CTNNA2, WDR35, SLC44A1, ARHGEF12, MMP7, COG1, AP3M2, NOC3L, TM9SF1, ACSL5, HPS4, RCBTB2, PXYLP1, RPL36AL, DNAL4, NDUFC2, VPS16, HKDC1, CCDC61, VPS13C, FBXO21, SLC44A3, KCNQ1, MYO1E,
HOMER2, C2CD5, TMEM231, DYNC2LI1, CEP57, GRAMD2B, COG5, CSNK1G1, SMAD2, TCTN3, WASHC4, EXTL2, ULK3, BRIX1, AK7, EIF4G3, MOXD1, SHROOM2, PDZD8, KDM5A, BCR, TMEM101, BCL2L13, SPATA18, STX8,
ANTXR1, NEK1, ATP1B2, ATM, PKP4, CSNK1G2, ABCD4, IFT43, CETN2, FMN1, CEP83, SCFD2, FBXO4, ARHGAP32, NR2C1, FBXO22, RGL1, RPL3, ZBTB20, SNX7, FAM169A, PHLDA1, IFT140, ARNT2, IFT80,
COG7, BBS4, CSNK1G3, RPF2, SLC25A46, CLCN3, COG4, RRP12, QSOX2, FZD3, TTC8, SNAP23, TSPAN9, FAS, CDC16, WASHC5, SKIC3, NPTN, SNX14, GASK1B, SLC25A35, KIF27, FBXW9, MARK1, HOMER1,
PTRH2, H1-0, RMDN2, TRAPPC6A, GOLM2, PITPNC1, STRA6, PIGN, USP35, PTPRG, CIB1, SNF8, FARP1, DOP1A, IFT88, NDUFC1, EI24, AP3B2, IFT57, DGCR2, TBC1D30, AP3B1, IFT81, CEP70, USP6NL,
CFAP410, SLC15A2, HP1BP3, ALG2, STK33, SLC37A4, CNOT3, MAN2A2, IFT54, CADPS, BLTP1, STXBP4, COG8, COL3A1, TRAF3IP2, VPS39, GNG12, RPL29, ZNF703, UBE4A, SYNE2, COPS3, NBAS, AP3M1, GLG1,
LAS1L, CELSR1, RPL36A, RPL24, GNA14, RPL19, PSD3, IFT74, CNTLN, TLR3, FOCAD, THG1L, SLC60A2, MCF2L, IFT172, SGSM3, MTX3, AVEN, AP3D1, TVP23C, DHRS1, ODAD4, ICMT, FNDC3A, BBS7,
MGAT5, KATNB1, PITPNM2, NME5, INTS1, INTS4, PRKAA1, SPPL2B, TESC, ZDHHC17, LCA5, LPCAT2, ANAPC4, CFAP45, IFT46, ZFYVE27, TRIM32, DPH7, ALCAM, TCHP, PLCB1, BBS9, TCTN2, BBS1, RNASEL,
GHDC, IFT122, CAMSAP1, WFS1, MACROH2A2, PIK3C2A, TVP23C-CDRT4, TVP23B, MIEF1, BBS5, IFT38, ZBTB17, SLC61A1, DYNC2H1, VPS36, SRGAP3, TTC21B, KRT84, EFCAB7, ARHGAP26, DCTD, TSPAN3, ENDOG, COG3, BBS2,
KBTBD4, TRIM13, CTSO, IFT22, ALG14, NDUFC2-KCTD14, RABGAP1, ROR2, TJP1, MYO5C, UBR1, ATP2C1, DCAKD, RUNDC1, NME7
